# Golgi-associated vesicle

Organism: Mus musculus
Source: miEAA, miRPathDB GO Cellular component mature

microRNAs (1):
- mmu-miR-878-3p
